Organism: Homo sapiens
Source: Harmonizome dataset GO Cellular Component Annotations 2015
Set type: cellular component

Genes (95):
MRPL11, RPL13, MRPL53, NCK1, RPL36A, MRPS25, MRPL4, RPL7L1, NUFIP1, RPS17, RPS27, MRPL40, RPL7A, PRMT3, MRPL28, MRPL51, MRPS12, DNAJC21, MRPL50, APOD, MRPL18, MRPL39, MRPL21, RPL27, SNCA,
EIF2AK2, RPS4Y2, GCN1, MRPS23, MRPS30, RPS25, MRPL54, RPS27L, MRPL44, RPL9, MRPS22, NR0B1, SRP68, REPIN1, SERP1, UBA52, MRPL46, MRPL32, MRPL48, LARP4B, MRPL30, RPL15, RPS9, RPL23, MRPS10,
NAA10, SF1, RPS10, DAP3, MRPL35, MRPL57, MRPS34, RRBP1, RPS13, CANX, MRPL20, NUFIP2, APEX1, RPS19, RPS7, EIF2S1, NAA11, MRPL43, METAP1, HSPA14, RPS18, MRPL9, RPS6KL1, MRPL19, MRPS14,
MRPL38, METTL17, MRPS27, MRPL14, RPS11, MRPL24, MTG2, FMR1, MTG1, MRPL49, MRPL2, RPL22L1, ABCF1, EIF2AK4, RPS4X, RPS23, MRPL37, RPL3L, MRPL34, MRPL13

Gene list: ribosome
An intracellular organelle, about 200 A in diameter, consisting of RNA and protein. It is the site of protein biosynthesis resulting from translation of messenger RNA (mRNA). It consists of two subunits, one large and one small, each containing only protein and RNA. Both the ribosome and its subunits are characterized by their sedimentation coefficients, expressed in Svedberg units (symbol: S). Hence, the prokaryotic ribosome (70S) comprises a large (50S) subunit and a small (30S) subunit, while the eukaryotic ribosome (80S) comprises a large (60S) subunit and a small (40S) subunit. Two sites on the ribosomal large subunit are involved in translation, namely the aminoacyl site (A site) and peptidyl site (P site). Ribosomes from prokaryotes, eukaryotes, mitochondria, and chloroplasts have characteristically distinct ribosomal proteins. (Gene Ontology, GO_0005840)
Link: http://amigo.geneontology.org/amigo/term/GO:0005840
